GO term: folic acid transport
Species: Rattus norvegicus
Database: Gene Ontology annotations
Description: The directed movement of folic acid (pteroylglutamic acid) into, out of or within a cell, or between cells, by means of some agent such as a transporter or pore. Folic acid is widely distributed as a member of the vitamin B complex and is essential for the synthesis of purine and pyrimidines.
Identifier: GO:0015884
Synonyms: folate transport; vitamin B9 transport; vitamin M transport
Parent terms: is a dicarboxylic acid transport; is a vitamin transport; is a modified amino acid transport
Child terms with annotated genes: folate transmembrane transport (4)
Aspect: biological process
Evidence codes: IBA biological aspect of ancestor; IEA electronic annotation; ISO sequence orthology; ISS sequence or structural similarity

Genes annotated directly (4):
- Folr1 (folate receptor alpha): involved in, IBA; IEA; ISO
- Folr2 (folate receptor beta): involved in, IBA; IEA; ISO
- Slc19a1 (solute carrier family 19 member 1): involved in, IEA; ISO
- Slc46a1 (solute carrier family 46 member 1): involved in, ISS; IEA; ISO

Shown not to apply (1):
- Pdpn (podoplanin): involved in, ISS; ISO

Further genes annotated to more specific terms (2):
Abcc5, Lrp2
